Neoplasm of the pancreas
Homo sapiens, Human Phenotype Ontology gene annotations

A tumor (abnormal growth of tissue) of the pancreas.

Identifier: HP:0002894
Synonyms: Neoplasia of the pancreas; Pancreatic tumor; Pancreatic tumour
Parent terms: is a Abnormality of the pancreas; is a Digestive system neoplasm
Child terms with annotated genes: Pancreatic adenocarcinoma (35); Pancreatic islet cell adenoma (7); Pancreatic squamous cell carcinoma (3); Pancreatoblastoma (2); Pancreatic intraductal papillary mucinous neoplasm (1)

Genes with this phenotype in their diseases (74):
- ACD (ACD shelterin complex subunit and telomerase recruitment factor): Dyskeratosis congenita (ORPHA:1775, occasional); Familial melanoma (ORPHA:618, occasional)
- ACVR1B (activin A receptor type 1B): familial pancreatic carcinoma (OMIM:260350)
- APC (APC regulator of Wnt signaling pathway): Attenuated familial adenomatous polyposis (ORPHA:220460, very rare)
- ATM (ATM serine/threonine kinase): Hereditary breast and/or ovarian cancer syndrome (ORPHA:145, occasional); Familial colorectal cancer Type X (ORPHA:440437, occasional)
- BAP1 (BRCA1 associated deubiquitinase 1): Familial melanoma (ORPHA:618, occasional)
- BARD1 (BRCA1 associated RING domain 1): Hereditary breast and/or ovarian cancer syndrome (ORPHA:145, occasional)
- BMPR1A (bone morphogenetic protein receptor type 1A): Familial colorectal cancer Type X (ORPHA:440437, occasional)
- BRCA1 (BRCA1 DNA repair associated): Hereditary breast and/or ovarian cancer syndrome (ORPHA:145, occasional)
- BRCA2 (BRCA2 DNA repair associated): Hereditary breast and/or ovarian cancer syndrome (ORPHA:145, occasional); Familial colorectal cancer Type X (ORPHA:440437, occasional); pancreatic cancer, susceptibility to, 2 (OMIM:613347)
- BRIP1 (BRCA1 interacting DNA helicase 1): Hereditary breast and/or ovarian cancer syndrome (ORPHA:145, occasional)
- CCND1 (cyclin D1): Von Hippel-Lindau disease (ORPHA:892, very rare); von Hippel-Lindau disease (OMIM:193300)
- CDK4 (cyclin dependent kinase 4): Familial melanoma (ORPHA:618, occasional)
- CDKN1B (cyclin dependent kinase inhibitor 1B): Multiple endocrine neoplasia type 1 (ORPHA:652, frequent)
- CDKN2A (cyclin dependent kinase inhibitor 2A): Li-Fraumeni syndrome (ORPHA:524, very rare); Familial melanoma (ORPHA:618, occasional)
- CDKN2B (cyclin dependent kinase inhibitor 2B): Multiple endocrine neoplasia type 1 (ORPHA:652, frequent); Familial melanoma (ORPHA:618, occasional)
- CHEK2 (checkpoint kinase 2): Li-Fraumeni syndrome (ORPHA:524, very rare); Hereditary breast and/or ovarian cancer syndrome (ORPHA:145, occasional); Familial colorectal cancer Type X (ORPHA:440437, occasional)
- CLCNKB (chloride voltage-gated channel Kb): Gitelman syndrome (ORPHA:358, very rare)
- CTC1 (CST telomere replication complex component 1): Dyskeratosis congenita (ORPHA:1775, occasional)
- DKC1 (dyskerin pseudouridine synthase 1): Dyskeratosis congenita (ORPHA:1775, occasional)
- EPCAM (epithelial cell adhesion molecule): Lynch syndrome (ORPHA:144, occasional)
- EWSR1 (EWS RNA binding protein 1): Desmoplastic small round cell tumor (ORPHA:83469, occasional)
- FLI1 (Fli-1 proto-oncogene, ETS transcription factor): Peripheral primitive neuroectodermal tumor (ORPHA:370348, occasional)
- GCGR (glucagon receptor): GCGR-related hyperglucagonemia (ORPHA:438274, frequent)
- KRAS (KRas proto-oncogene, GTPase): familial pancreatic carcinoma (OMIM:260350); Lynch syndrome (ORPHA:144, occasional)
- MC1R (melanocortin 1 receptor): Familial melanoma (ORPHA:618, occasional)
- MDM2 (MDM2 proto-oncogene): Li-Fraumeni syndrome (ORPHA:524, very rare)
- MEN1 (menin 1): Multiple endocrine neoplasia type 1 (ORPHA:652, frequent)
- MGMT (O-6-methylguanine-DNA methyltransferase): Familial melanoma (ORPHA:618, occasional)
- MITF (melanocyte inducing transcription factor): Familial melanoma (ORPHA:618, occasional)
- MLH1 (mutL homolog 1): Lynch syndrome (ORPHA:144, occasional)
- MRE11 (MRE11 double strand break repair nuclease): Hereditary breast and/or ovarian cancer syndrome (ORPHA:145, occasional)
- MSH2 (mutS homolog 2): Lynch syndrome (ORPHA:144, occasional)
- MSH6 (mutS homolog 6): Lynch syndrome (ORPHA:144, occasional); Lynch syndrome 5 (OMIM:614350)
- MUTYH (mutY DNA glycosylase): Familial colorectal cancer Type X (ORPHA:440437, occasional)
- NBN (nibrin): Hereditary breast and/or ovarian cancer syndrome (ORPHA:145, occasional)
- NHP2 (NHP2 ribonucleoprotein): Dyskeratosis congenita (ORPHA:1775, occasional)
- NOP10 (NOP10 ribonucleoprotein): Dyskeratosis congenita (ORPHA:1775, occasional)
- NOTCH3 (notch receptor 3): Infantile myofibromatosis (ORPHA:2591, occasional)
- NPAT (nuclear protein, coactivator of histone transcription): Familial colorectal cancer Type X (ORPHA:440437, occasional)
- NPM1 (nucleophosmin 1): Dyskeratosis congenita (ORPHA:1775, occasional)
- PALB2 (partner and localizer of BRCA2): Hereditary breast and/or ovarian cancer syndrome (ORPHA:145, occasional)
- PARN (poly(A)-specific ribonuclease): Dyskeratosis congenita (ORPHA:1775, occasional)
- PDE11A (phosphodiesterase 11A): Carney complex (ORPHA:1359, very rare)
- PDGFRB (platelet derived growth factor receptor beta): Infantile myofibromatosis (ORPHA:2591, occasional)
- PIK3CA (phosphatidylinositol-4,5-bisphosphate 3-kinase catalytic subunit alpha): Lynch syndrome (ORPHA:144, occasional)
- PMS1 (PMS1 homolog 1, mismatch repair system component): Lynch syndrome (ORPHA:144, occasional)
- PMS2 (PMS1 homolog 2, mismatch repair system component): Lynch syndrome (ORPHA:144, occasional)
- POLD1 (DNA polymerase delta 1, catalytic subunit): Familial colorectal cancer Type X (ORPHA:440437, occasional)
- POLE (DNA polymerase epsilon, catalytic subunit): Familial colorectal cancer Type X (ORPHA:440437, occasional)
- POT1 (protection of telomeres 1): Familial melanoma (ORPHA:618, occasional)
- PRKAR1A (protein kinase cAMP-dependent type I regulatory subunit alpha): Carney complex (ORPHA:1359, very rare)
- PTEN (phosphatase and tensin homolog): Hereditary breast and/or ovarian cancer syndrome (ORPHA:145, occasional)
- RAD50 (RAD50 double strand break repair protein): Hereditary breast and/or ovarian cancer syndrome (ORPHA:145, occasional)
- RAD51 (RAD51 recombinase): Hereditary breast and/or ovarian cancer syndrome (ORPHA:145, occasional)
- RAD51C (RAD51 paralog C): Hereditary breast and/or ovarian cancer syndrome (ORPHA:145, occasional)
- RAD51D (RAD51 paralog D): Hereditary breast and/or ovarian cancer syndrome (ORPHA:145, occasional)
- RPS20 (ribosomal protein S20): Familial colorectal cancer Type X (ORPHA:440437, occasional)
- RTEL1 (regulator of telomere elongation helicase 1): Dyskeratosis congenita (ORPHA:1775, occasional)
- SEMA4A (semaphorin 4A): Familial colorectal cancer Type X (ORPHA:440437, occasional)
- SLC12A3 (solute carrier family 12 member 3): Gitelman syndrome (ORPHA:358, very rare)
- SMAD4 (SMAD family member 4): familial pancreatic carcinoma (OMIM:260350)
- SPINK1 (serine peptidase inhibitor Kazal type 1): Tropical Calcific Pancreatitis (OMIM:608189)
- STK11 (serine/threonine kinase 11): familial pancreatic carcinoma (OMIM:260350); Peutz-Jeghers syndrome (OMIM:175200)
- TERC (telomerase RNA component): Dyskeratosis congenita (ORPHA:1775, occasional)
- TERF2IP (TERF2 interacting protein): Familial melanoma (ORPHA:618, occasional)
- TERT (telomerase reverse transcriptase): Dyskeratosis congenita (ORPHA:1775, occasional); Familial melanoma (ORPHA:618, occasional)
- TGFBR2 (transforming growth factor beta receptor 2): Lynch syndrome (ORPHA:144, occasional)
- TINF2 (TERF1 interacting nuclear factor 2): Dyskeratosis congenita (ORPHA:1775, occasional)
- TP53 (tumor protein p53): familial pancreatic carcinoma (OMIM:260350); Li-Fraumeni syndrome (OMIM:151623); Li-Fraumeni syndrome (ORPHA:524, very rare); 1 more
- TYMS (thymidylate synthetase): Dyskeratosis congenita (ORPHA:1775, occasional)
- USB1 (U6 snRNA biogenesis phosphodiesterase 1): Dyskeratosis congenita (ORPHA:1775, occasional)
- VHL (von Hippel-Lindau tumor suppressor): Von Hippel-Lindau disease (ORPHA:892, very rare); von Hippel-Lindau disease (OMIM:193300)
- WRAP53 (WD repeat containing antisense to TP53): Dyskeratosis congenita (ORPHA:1775, occasional)
- WT1 (WT1 transcription factor): Desmoplastic small round cell tumor (ORPHA:83469, occasional)

Further genes annotated to more specific terms (13):
- AAGAB (alpha and gamma adaptin binding protein)
- BRD4 (bromodomain containing 4)
- CDC73 (cell division cycle 73)
- COL14A1 (collagen type XIV alpha 1 chain)
- CTRC (chymotrypsin C)
- GNAS (GNAS complex locus)
- KCNJ11 (potassium inwardly rectifying channel subfamily J member 11)
- MAFA (MAF bZIP transcription factor A)
- NTHL1 (nth like DNA glycosylase 1)
- NUTM1 (NUT midline carcinoma family member 1)
- PALLD (palladin, cytoskeletal associated protein)
- RABL3 (RAB, member of RAS oncogene family like 3)
- RNF43 (ring finger protein 43)
